Compound: Zoledronic acid
Species: Homo sapiens
Database: DSigDB
Evidence: text mining of abstracts

Genes named with it (49):
- PTH (parathyroid hormone): PMID 23044908, 24970039, 24496950, 23503790, 23934636, 20200999
- OPTN (optineurin): PMID 20971812, 24975838, 20657175, 21812275, 21812275
- KLRK1 (killer cell lectin like receptor K1): PMID 20137969, 20549316, 21304399, 21115900, 21138682, 20519625
- TCP1 (t-complex 1): PMID 24095226, 22200716, 22379470, 20533067, 23828276, 22330339
- VEGFA (vascular endothelial growth factor A): PMID 23773293, 22041628, 20848442, 24636958, 20570927, 21273176
- MMP9 (matrix metallopeptidase 9): PMID 21752506, 21752506, 22094096, 21706046, 21954965, 22182245
- TNF (tumor necrosis factor): PMID 21956654, 25101086, 22366634, 21047568, 24330652, 23690161
- TNFSF11 (TNF superfamily member 11): PMID 23052228, 20682374, 22307372, 22307372, 23545361, 21802857
- RPN2 (ribophorin II): PMID 20647717, 21566443, 22241364, 23411961, 24394070
- KLHL27 (kelch like family member 27): PMID 21646473, 23032740, 24927548, 23251041, 21237288
- CASP3 (caspase 3): PMID 22014461, 19915386, 24469643, 21205463, 20473610, 21956211
- PGP (phosphoglycolate phosphatase): PMID 22891943, 20359336, 20812943, 22563819, 22729369
- BEST1 (bestrophin 1): PMID 19802508, 23047045, 23128664, 21628001, 22805729, 20922564
- TRAPPC9 (trafficking protein particle complex subunit 9): PMID 24971713, 21752506, 20233612, 21807133, 21956211
- BTF3P11 (basic transcription factor 3 pseudogene 11): PMID 24448976, 23032499, 21122371, 23702841, 23702841, 21243489
- ZMPSTE24 (zinc metallopeptidase STE24): PMID 21326826, 21326826, 23969228, 23969228, 24059235
- CCNDBP1 (cyclin D1 binding protein 1): PMID 22379470, 22379470, 23926398, 24224127, 21812275
- LDHA (lactate dehydrogenase A): PMID 22952345, 20574672, 21122971, 23353149, 22863589, 21138682
- BMP7 (bone morphogenetic protein 7): PMID 23845325, 21434769, 23409846, 20493522, 20493522
- CSF1 (colony stimulating factor 1): PMID 23052228, 24956020, 21706481, 22330339, 21960377, 24060052
- SOST (sclerostin): PMID 23596142, 23788684, 22581647, 23723112, 24389416
- PPARG (peroxisome proliferator activated receptor gamma): PMID 21401755, 23334334, 20882405, 22094096, 21431960, 21936956
- CYREN (cell cycle regulator of NHEJ): PMID 22506155, 21342915, 22704310, 20530698, 23961250, 23215742
- KDR (kinase insert domain receptor): PMID 22258372, 24636958, 19914061, 21472253, 24373581
- IL10 (interleukin 10): PMID 23327778, 22075551, 19818098, 22095289, 24162786
- ABCA1 (ATP binding cassette subfamily A member 1): PMID 23071580, 21551002, 23381659, 23381659, 24225494
- ERBB2 (erb-b2 receptor tyrosine kinase 2): PMID 23515409, 20504363, 22096760, 23173568, 23267982
- CEACAM3 (CEA cell adhesion molecule 3): PMID 23604361, 23466482, 21873153, 21936956, 24852875
- CD40LG (CD40 ligand): PMID 23243441, 21603655, 24719295, 20823153, 20823153, 24956020
- DKK1 (dickkopf Wnt signaling pathway inhibitor 1): PMID 20347367, 23788684, 23788684, 22581647, 22581647, 21344486
- RAP1A (RAP1A, member of RAS oncogene family): PMID 20431297, 24177992, 21807133, 24369118, 19621390, 22481236
- CXXC1 (CXXC finger protein 1): PMID 21698356, 23974861, 24958808, 20403580, 21703936, 21703936
- TP53 (tumor protein p53): PMID 23555949, 21209895, 24469643, 20841471, 22481236, 20349282
- IL27 (interleukin 27): PMID 23461552, 21330350, 20200952, 23064899, 23616636
- TNFRSF11A (TNF receptor superfamily member 11a): PMID 21443276, 21053109, 21826000, 23468364, 23283210, 23337759
- IL6 (interleukin 6): PMID 22863554, 24975838, 22366634, 21047568, 22095289, 24661204
- CFDP1 (chromatin remodeling protein CFDP1): PMID 23142363, 22701017, 23596142, 23219943, 24509506, 19841860
- MMP2 (matrix metallopeptidase 2): PMID 24612486, 22094096, 21706046, 21954965, 21431960, 21431960
- GCK (glucokinase): PMID 22672121, 25075079, 24156932, 22491982, 22633317, 24747988
- IL18 (interleukin 18): PMID 23151944, 21673342, 22996365, 23794630, 20445349, 20445349
- SIL1 (SIL1 nucleotide exchange factor): PMID 21969266, 24101947, 24468754, 24304810, 24518712
- AKR1B1 (aldo-keto reductase family 1 member B): PMID 22322981, 22295041, 24821212, 24795759, 22672122
- ESR1 (estrogen receptor 1): PMID 20882405, 20080842, 22655048, 22448795, 22370309, 21936956
- RUNX2 (RUNX family transcription factor 2): PMID 20567965, 20715172, 23918682, 23215868, 23505553, 21030265
- MAPK3 (mitogen-activated protein kinase 3): PMID 22996996, 23071580, 19914061, 23242142, 22481236, 24212635
- IL2 (interleukin 2): PMID 20137969, 22996291, 21519826, 24528541, 21268005, 20332473
- FES (FES proto-oncogene, tyrosine kinase): PMID 22693355, 24699741, 23387443, 21196316, 21196316, 22392982
- BCL2 (BCL2 apoptosis regulator): PMID 22781776, 24469643, 24324070, 22729369, 23703386, 20349282
- CEACAM1 (CEA cell adhesion molecule 1): PMID 22419728, 20567965, 23142363, 21122371, 21603655, 21820091
